Organism: Homo sapiens
Source: Enrichr library Rummagene signatures
Set type: gene sets mined from supplementary tables of open-access papers
Resource: https://rummagene.com/

Labelled down (67):
NPY4R, EDAR, CACNG4, MESP1, SOX18, LRRC15, NRXN3, CCN1, FGFBP3, ATOH8, MYLIP, PPAN, TMEM139, EDN1, CCN2, VGLL3, THBS1, PTGER4, PKP2, PZP, RHOV, SEMA7A, PPAN-P2RY11, PLK2, NPY4R2,
SERF1A, ARID5B, DAPK1, GRIN1, ZNF488, CSNK2A1, OLR1, DIO2, AXIN2, TMEM52B, KCND3, STXBP6, NMT2, EDN2, ADGRL2, NKX2-1, PXYLP1, MEOX1, SLC27A6, INHBB, HOXD9, SLC16A9, CLDND2, DKK1, ANKRD2,
ABCB1, SERF1B, SP5, PKDCC, CSNK2A3, ABCA1, SLC27A2, SP6, EEF1AKMT4, ASZ1, ROR1, BMP4, TMTC2, MISP3, GLTPD2, FOXD2, POU3F2

Gene set: PMC8544337-aging-13-203582-s001.xlsx-down-id
Study: PMC8544337
